Cafe-Au-Lait Spots
Homo sapiens, Harmonizome dataset DisGeNET Gene-Disease Associations

Link: https://www.disgenet.org/browser/0/1/0/C1861975
Set type: disease
Association: gene-disease associations curated from genetic association studies
Measurement: genetic association by data aggregation from genome-wide association and other genetic association studies

Genes (61):
- ABCB6 (ATP binding cassette subfamily B member 6 (LAN blood group))
- AKT1 (AKT serine/threonine kinase 1)
- ARL6IP6 (ARF like GTPase 6 interacting protein 6)
- ATM (ATM serine/threonine kinase)
- BRAF (B-Raf proto-oncogene, serine/threonine kinase)
- BRCA1 (BRCA1 DNA repair associated)
- BRCA2 (BRCA2 DNA repair associated)
- BRIP1 (BRCA1 interacting DNA helicase 1)
- BUB1 (BUB1 mitotic checkpoint serine/threonine kinase)
- BUB1B (BUB1 mitotic checkpoint serine/threonine kinase B)
- BUB3 (BUB3 mitotic checkpoint protein)
- CEP57 (centrosomal protein 57)
- CIB1 (calcium and integrin binding 1)
- ERCC4 (ERCC excision repair 4, endonuclease catalytic subunit)
- FANCA (FA complementation group A)
- FANCB (FA complementation group B)
- FANCC (FA complementation group C)
- FANCD2 (FA complementation group D2)
- FANCE (FA complementation group E)
- FANCF (FA complementation group F)
- FANCG (FA complementation group G)
- FANCI (FA complementation group I)
- FANCL (FA complementation group L)
- FANCM (FA complementation group M)
- GNAS (GNAS complex locus)
- IL7 (interleukin 7)
- KDM5C (lysine demethylase 5C)
- KLLN (killin, p53 regulated DNA replication inhibitor)
- KRAS (KRas proto-oncogene, GTPase)
- MAD2L2 (mitotic arrest deficient 2 like 2)
- MAN1B1 (mannosidase alpha class 1B member 1)
- MAP2K1 (mitogen-activated protein kinase kinase 1)
- MAP2K2 (mitogen-activated protein kinase kinase 2)
- MRC1 (mannose receptor C-type 1)
- MSH2 (mutS homolog 2)
- NF1 (neurofibromin 1)
- NF2 (NF2, moesin-ezrin-radixin like (MERLIN) tumor suppressor)
- PALB2 (partner and localizer of BRCA2)
- PCNT (pericentrin)
- PIK3CA (phosphatidylinositol-4,5-bisphosphate 3-kinase catalytic subunit alpha)
- PLXND1 (plexin D1)
- PTEN (phosphatase and tensin homolog)
- RAD51 (RAD51 recombinase)
- RAD51C (RAD51 paralog C)
- REV3L (REV3 like, DNA directed polymerase zeta catalytic subunit)
- RFWD3 (ring finger and WD repeat domain 3)
- SDHB (succinate dehydrogenase complex iron sulfur subunit B)
- SDHC (succinate dehydrogenase complex subunit C)
- SDHD (succinate dehydrogenase complex subunit D)
- SEC23B (SEC23 homolog B, COPII component)
- SLX4 (SLX4 structure-specific endonuclease subunit)
- SMARCAL1 (SNF2 related chromatin remodeling annealing helicase 1)
- TMC6 (transmembrane channel like 6)
- TMC8 (transmembrane channel like 8)
- TP63 (tumor protein p63)
- TRIP13 (thyroid hormone receptor interactor 13)
- TSC1 (TSC complex subunit 1)
- TSC2 (TSC complex subunit 2)
- TWIST2 (twist family bHLH transcription factor 2)
- UBE2T (ubiquitin conjugating enzyme E2 T)
- XRCC2 (X-ray repair cross complementing 2)
